RBM28
Homo sapiens, miEAA, miRTarBase mature

microRNAs (128):
hsa-miR-1-3p, hsa-miR-1202, hsa-miR-1206, hsa-miR-124-3p, hsa-miR-1272, hsa-miR-135b-3p, hsa-miR-141-3p, hsa-miR-16-5p, hsa-miR-186-5p, hsa-miR-1915-5p, hsa-miR-193b-5p, hsa-miR-200a-3p, hsa-miR-212-5p, hsa-miR-2277-3p, hsa-miR-2467-3p, hsa-miR-25-3p, hsa-miR-25-5p, hsa-miR-3121-5p, hsa-miR-3125, hsa-miR-3126-5p, hsa-miR-3160-3p, hsa-miR-3170, hsa-miR-3175, hsa-miR-3189-3p, hsa-miR-3190-5p,
hsa-miR-32-5p, hsa-miR-328-5p, hsa-miR-34b-3p, hsa-miR-363-3p, hsa-miR-363-5p, hsa-miR-3662, hsa-miR-367-3p, hsa-miR-3674, hsa-miR-3675-3p, hsa-miR-3689d, hsa-miR-377-5p, hsa-miR-3916, hsa-miR-3926, hsa-miR-3972, hsa-miR-4287, hsa-miR-4299, hsa-miR-4325, hsa-miR-4462, hsa-miR-4484, hsa-miR-4487, hsa-miR-4524a-3p, hsa-miR-455-3p, hsa-miR-4649-5p, hsa-miR-4651, hsa-miR-4668-5p,
hsa-miR-4684-5p, hsa-miR-4685-3p, hsa-miR-4695-5p, hsa-miR-4705, hsa-miR-4710, hsa-miR-4731-5p, hsa-miR-4755-3p, hsa-miR-4780, hsa-miR-4786-5p, hsa-miR-490-3p, hsa-miR-5006-5p, hsa-miR-505-3p, hsa-miR-508-5p, hsa-miR-548e-5p, hsa-miR-548s, hsa-miR-552-3p, hsa-miR-556-5p, hsa-miR-558, hsa-miR-5584-5p, hsa-miR-5589-5p, hsa-miR-5694, hsa-miR-582-3p, hsa-miR-608, hsa-miR-6086, hsa-miR-6124,
hsa-miR-623, hsa-miR-637, hsa-miR-6499-3p, hsa-miR-6512-3p, hsa-miR-6512-5p, hsa-miR-6516-3p, hsa-miR-6516-5p, hsa-miR-658, hsa-miR-661, hsa-miR-665, hsa-miR-6720-5p, hsa-miR-6729-5p, hsa-miR-6731-5p, hsa-miR-6732-5p, hsa-miR-6745, hsa-miR-6749-3p, hsa-miR-6752-5p, hsa-miR-6757-3p, hsa-miR-6771-3p, hsa-miR-6780b-3p, hsa-miR-6795-5p, hsa-miR-6807-5p, hsa-miR-6820-5p, hsa-miR-6832-5p, hsa-miR-6834-5p,
hsa-miR-6835-3p, hsa-miR-6840-3p, hsa-miR-6842-5p, hsa-miR-6849-3p, hsa-miR-6851-5p, hsa-miR-6852-5p, hsa-miR-6855-5p, hsa-miR-6859-5p, hsa-miR-6875-5p, hsa-miR-6880-5p, hsa-miR-6885-5p, hsa-miR-6887-5p, hsa-miR-7109-5p, hsa-miR-7110-5p, hsa-miR-7113-5p, hsa-miR-7151-3p, hsa-miR-7155-5p, hsa-miR-7156-3p, hsa-miR-766-3p, hsa-miR-7703, hsa-miR-7845-5p, hsa-miR-7847-3p, hsa-miR-7851-3p, hsa-miR-8057, hsa-miR-8085,
hsa-miR-92a-3p, hsa-miR-92b-3p, hsa-miR-939-3p
